Gene list: LC4-1
Species: Homo sapiens
Database: Harmonizome dataset GDSC Cell Line Gene Expression Profiles
Description: B-precursor acute lymphoblastic leukemia cell line. (BRENDA Tissue and Enzyme Source Ontology, BTO_0004945)
Set type: cell line
Association: gene-cell line associations by differential expression of gene across cell lines
Measurement: gene expression by microarray

High expression (280):
EIPR1, HPS4, RBFOX2, PIKFYVE, PKD2, ARHGEF9, CCT8, STK38, SMAP1, ZNF266, RBM5, MSH6, FRYL, TESK2, PHLPP1, ZSCAN9, RFC5, OFD1, TPP2, PRX, FNBP4, EIF2AK3, DYRK3, FRMPD1, ZNF506,
IRAG2, PRKCE, PRKX, TARBP1, AKAP9, PIP5K1B, PLCL2, NGLY1, PTGER4, ZNF184, PLGLA, KCNMB3, RBM25, ADARB1, S100PBP, NR2C1, CTNNBL1, VDAC1, MDM2, VPREB1, TFIP11, TBC1D1, FRMD4B, ZNF273, NLGN4X,
AHSA2P, KCNJ2, PER3, DGKE, TOP2B, FAM111A, HDAC9, ERG, GAB1, CLK1, XIST, SLC35E3, SSBP2, SPINK2, TRIM13, ZNF107, VPS13B, GLDC, ORC2, GRK2, SLC27A2, ELOVL2, TTBK2, TCERG1, MSH5,
MYB, TPST2, POLM, CPM, FKSG49, BMP2K, NKTR, VPS13C, NFATC1, RAPGEF2, RHOA, CNTRL, LEMD3, ZNF22, DALRD3, SERPINI1, JARID2, HECA, SYNJ1, PTK2B, H1-5, MARCHF3, BAHCC1, MYOM2, MEX3C,
IGLL1, ZNF177, RSRC1, HMHB1, SPG11, CIAO3, SF3B1, H3C7, TLE4, ARHGAP6, CKM, PSTPIP2, MTF2, RCBTB1, P2RX1, PTPRZ1, ATXN7, FLT3, LUC7L2, ANKRD36B, E2F8, ZNF217, TIA1, DNA2, TTF1,
CACNB1, ADGRA3, RNASEH2B, GABPB1-IT1, RUNX1, ZNF137P, ZFX, GOLGA2P5, SCARF1, ALDH5A1, ADCY9, PDE6G, GPR18, ZNF85, ZNF443, CUX1, CCND3, GIT2, GLG1, QRSL1, MYCBP2, SNX5, DCLRE1C, GNG7, ADNP,
KIF15, RBMX2, ZCWPW1, HERC1, AMMECR1, HIPK1, RBM12B, ZNF529, CD72, ORAI3, N4BP2L1, DLEU2, LUC7L, ELF1, CUX2, XPO1, ARIH1, ZNF135, FAIM, DND1, LEF1, RASGRP1, OSGEP, PAN2, KCNK12,
IL7R, BCAS4, CD69, ARID4A, IKZF1, CMAHP, ELOVL5, PIK3CD, ICAM2, JCHAIN, ABI1, BRD1, PUM2, LAT2, PHACTR1, TBX4, TENM4, BTAF1, REV1, ZNF43, TUT4, RUFY2, ZNF180, ZNF230, SCMH1,
LIG4, SREK1, CUTC, GPLD1, FAM3C, PARP16, TRAF5, DNTT, GAPVD1, CLEC2D, HNRNPR, CEP68, NFX1, FBXL5, ANKRD49, MRTFA, ARID5B, ANAPC1, YPEL1, DNAJC4, DKFZP586I1420, SPG7, BUB1B, APBB1IP, SEC24B,
POLQ, ATP10D, ZBED4, VPREB3, ANKZF1, TCL1A, DPP8, ZNF248, ZNF253, NR2C2, ELF2, RTF1, SHOX2, CTSW, CENPU, PTTG2, RASSF1, ADD2, H1-4, DGKD, CTCF, USP34, SARNP, PHF11, HMGB2,
CKMT2, RCOR1, CHST15, DIP2C, CYFIP1, BLNK, BUB3, PTPRE, SUGP2, MARK4, UBA7, PSPC1, AEBP1, EGR2, ZNF606, FANCF, DGKI, SLC25A15, SMAD4, KIF11, RAD51AP1, PIGB, RFWD3, WDR37, RBM6,
LPIN2, PLK4, PTPRK, KLHDC3, UTS2

Low expression (425):
MOCS2, ECE1, LGMN, ARG2, DOCK1, DHCR24, SPATS2L, SCHIP1, KLF5, DYNLT3, FZD4, PAK3, MAPRE3, LRRC31, LDLR, WFDC2, SLC31A1, PTK2, GLB1L, PI3, DUSP5, TACC2, ZHX3, HES1, SLC17A7,
PDIA5, PDXK, SH3GL1, LARP6, SLC38A6, DTNB, CBR1, NR6A1, DSTYK, SLC19A2, DAG1, MDFIC, RYK, DDAH1, STARD13, B9D1, PYGO1, PDLIM5, PODNL1, GPR27, TMSB15A, TLE3, KLF11, CTSV, SNAI2,
CCN3, KLRD1, SKAP1, UBE2E3, SMPD1, PEX11A, RPS6KA6, ATP13A2, KCNAB1, TULP3, COL4A6, FKBP4, CUEDC1, SEMA5A, ANXA5, CD3D, CEBPD, MORC4, EXT1, NDUFB7, DRC4, PDE5A, LGR4, SCAMP5, KCNQ3,
VEGFA, THY1, SPR, CORO1C, PLS1, ST7, S100A11, OGG1, ROM1, TPM1, HOXA6, PAM, CSTB, CYP2W1, EXOSC4, CTTN, DMTN, UGGT2, TFPI, CDC14B, MAST4, TNIK, KLF3, AP1S1, ACVR1,
PLXNA1, A4GALT, VNN3P, SLC17A4, MMP13, SOX15, YIF1A, BRINP2, ADRM1, AHR, ARHGEF3, PERP, KLF10, DST, FHL2, CDH19, MC1R, SLC7A11, CAPN9, VOPP1, ELL2, ETV1, ST18, CDH2, CFTR,
GDF15, FFAR2, ID1, FERMT2, ZC3H12A, TCF7L1, PRSS23, PSAP, FOLR2, BEX3, PDGFC, FZD6, SCML1, ATP6V0A1, NCLN, ZNF239, MYT1, CNGB3, GPRASP1, ADGRL2, ANXA3, LMO1, NEK11, VGF, MCOLN3,
TCEAL2, PLEKHG3, TAC3, IFIT1, TUBG2, INHA, ADAM15, GGH, TSEN34, RNF121, UBE3C, PCDHGB5, CAMSAP2, LRFN3, CRK, SEPTIN10, EMID1, RPN2, SLC22A6, MPP3, MARCKS, RNF185, NSG2, DOCK6, DMPK,
EVI5, RAB26, DAAM2, ENTPD1, PON2, IFNA13, GPX3, IFNB1, SLC22A4, TENT5A, PTPRU, MATN2, NME5, SDHC, SYDE1, KCNK2, PSMB5, PACRG, H4C7, KIAA0513, GIMAP4, CLIP4, CD300C, GLTP, GLRB,
MC2R, PTMS, WWC2, FAM124B, SLC66A1, COPS7A, OR1G1, AGTR1, PRSS50, MEIS1, DYNC2H1, TSPAN6, AKR1C2, WWTR1, FNDC4, ACSBG2, MTMR11, RAB3B, SOHLH2, ARL4D, FGF1, SH3BP5, GIMAP5, TEX15, ALLC,
ONECUT1, WDFY3, ANGPT1, SLC16A2, PDGFA, PALS1, ME1, FOXE1, EN1, KANK1, PTPN21, NDUFC2, MYO1C, PLLP, ALDH1B1, GNPDA1, SIL1, SH3TC2, P4HB, WWC1, LIFR, AP3S2, GRN, RGS19, PTPRO,
NSMF, EEIG1, HSPA2, SUSD4, HOXC6, S100B, ADAMTS9, RBM19, STARD3, SLC39A1, KCNS1, PIP5K1A, LUZP2, SCD, TTC4, MTMR8, NETO2, CACNA2D1, CAVIN1, EGFL6, CAV2, RYR3, TSPO2, ACTL7A, PZP,
FTH1, CLEC1A, ANXA10, CRIP2, MEIS2, S100A2, TNFRSF21, HPSE, PCDHB12, CCNJL, AKR1C1, PGM3, TXNRD3, MYO1D, KLF4, SEMA7A, CHIA, ALDH8A1, CD7, FABP7, FPR3, ATP5PD, NPY6RP, PLAAT3, COL16A1,
DOC2B, CXCL9, LIM2, CNN1, PLA2G12A, NEU1, SLC22A5, ISL1, RPS6KC1, RTL8C, ATOX1, PCDHB13, DBNDD2, UBE2D4, GNA11, PHLDB1, PIGK, EXOC6B, SMPDL3A, DEFA6, CLN5, FTH1P5, SEMA6B, GABRG2, TUBB2A,
MUC1, FAM90A1, VENTX, ELK3, KCTD17, CDC42BPB, EMP2, OAS1, DUSP13B, RAB32, ICA1, SHC2, HPX, MRPL24, SLC28A3, CGREF1, PLAA, SLC7A8, SLC5A1, SIX1, HOXD10, SCN3A, LMNA, PNPLA4, FAM13A,
CBLN1, IGF2BP2, NSDHL, LAMB3, COMMD9, EPN2, KIR3DL2, RPN1, AFF4, VPS37C, GATA2, BACE2, ETS1, BMP7, GLT8D2, RASIP1, P2RY14, ADAMTS20, RAB6B, TRIM32, FOXA1, MTNR1B, EIF5A2, SDC4, TRIM36,
GHRHR, RGS17, STAT3, HSD17B3, ARHGEF11, FBXL2, GPC3, TANC2, DYRK1B, MPDZ, FUT1, SMAD7, PALS2, CTIF, RXRA, LANCL2, FRK, TNS4, PARP11, HEY1, GFRA1, HRH1, KDM4D, DERL1, CTF1,
KCNAB3, PIWIL1, TMPRSS3, PLEC, SLC8A1, KLRC3, ABHD11, SEC14L1, HFE, ABCB6, CARMIL1, CYP2C19, GSTM3, SYNPO2, BSN, PCOLCE2, CAP2, CSK, OTULINL, STXBP1, MSH4, NME6, B4GALT5, CYP39A1, FOCAD
